# phthisis bulbi

Organism: Mus musculus
Source: Mouse Genome Informatics, Mammalian Phenotype annotations of single-gene genotypes

small, shrunken, malformed eye that usually represents an acquired shrinkage of the eye following trauma, infection, or the end result of eye disease rather than a primary developmental defect

Genes whose perturbation gives this phenotype (1):
- Sh3pxd2b (SH3 and PX domains 2B): Sh3pxd2b<Gt(GST_1527_E5)Lex>/Sh3pxd2b<Gt(GST_1527_E5)Lex> PMID:20137777

Identifier: MP:0006249
Parent terms: is a abnormal eye size
